Relations of Homo sapiens TMEM127 in curated interaction databases, through Pathway Commons

TMEM127 interacts with ANLN (BioGRID) [PMID 31586073]; ELAVL1 (BioGRID) [PMID 19322201]; HLA-DRA (BioGRID) [PMID 32526160]; LMBR1L (BioGRID) [PMID 31073040]; TOP3B (BioGRID) [PMID 35748872]; WWP2 (BioGRID) [PMID 32526160].